Organism: Homo sapiens
Source: Gene Ontology annotations
Aspect: biological process
Evidence codes: IBA biological aspect of ancestor; IDA direct assay

Genes annotated directly (2):
- NUDT12 (nudix hydrolase 12): acts upstream of or within, IDA PMID:12790796 | involved in, IDA PMID:12790796; IBA
- NUDT17 (nudix hydrolase 17): involved in, IBA

GO term: NADP+ catabolic process
The chemical reactions and pathways resulting in the breakdown of nicotinamide adenine dinucleotide phosphate (NADP+), a coenzyme that interconverts with its reduced form, NADPH, in many redox and biosynthetic reactions.
Identifier: GO:0006742
Synonyms: NADP (oxidized) catabolic process; NADP (oxidized) catabolism; NADP (reduced) catabolic process; NADP (reduced) catabolism; NADP breakdown; NADP catabolic process
Parent terms: is a purine nucleotide catabolic process; is a NADP+ metabolic process; is a pyridine nucleotide catabolic process
